KYO1
Homo sapiens, Harmonizome dataset CCLE Cell Line Gene Mutation Profiles

cell line derived from haematopoietic_and_lymphoid_tissue (Cancer Cell Line Encyclopedia)

Set type: cell line
Association: gene-cell line associations by mutation of gene in cell line
Measurement: gene mutation by hybrid capture sequencing

Genes (98):
AAK1, ABL1, ADAM17, ADAM28, ADGRG4, AKAP12, ALPK1, AURKC, BMI1, BRCA1, BTG1, CAMKK2, CDK11A, CDK11B, CDK14, CEP43, CIT, CLTCL1, COL3A1, CREB3L2, CTNNB1, CXCL12, DAB1, DVL1, DYRK1A,
EDN1, EPHA1, EPHA6, FAS, FBN2, FGFR1, FHIT, FLI1, FLT4, FN1, GRIA3, GRIN2A, GRK7, GUCY2C, ILK, ITPR2, KLK7, KMT2C, LRP2, MAML2, MAML3, MAP2K1, MAP3K1, MAP3K14, MAP3K20,
MAP3K5, MCL1, MLLT3, MSH3, MYLK, NCAM1, NCOA3, NFIA, NPR1, NR1H2, OBSCN, OR2L13, PAX3, PDE4DIP, PDGFRA, PGR, PIK3C2A, PML, PMS1, PRKDC, RAD21, RAG1, RARB, RECQL4, ROBO2,
ROR2, ROS1, RPS6KA5, RPTOR, SETDB1, SGK2, STAT5A, STK31, STK33, STRADA, SULF1, TEC, TLK1, TLX3, TMEM123, TP53, TP53BP1, TRIM33, TRPS1, TTN, UNC13C, VEGFC, WDHD1
